Vigna unguiculata subsp. sesquipedalis: curated Gene Ontology annotations
Source: UniProt-GOA
Evidence codes: IDA direct assay

defense response to Gram-negative bacterium (biological process, GO:0050829)
- P84868 (Defensin-like protein): involved in, IDA PMID:15949629

defense response to Gram-positive bacterium (biological process, GO:0050830)
- P84868: involved in, IDA PMID:15949629

defense response to fungus (biological process, GO:0050832)
- P84868: involved in, IDA PMID:15949629

positive regulation of cell cycle (biological process, GO:0045787)
- P84868: involved in, IDA PMID:15949629

response to virus (biological process, GO:0009615)
- P84868: involved in, IDA PMID:15949629
